alacrima, achalasia, and impaired intellectual development syndrome
Xenopus laevis, Alliance of Genome Resources disease annotations

A congenital disorder of glycosylation characterized by onset in infancy of alacrima, achalasia, and impaired intellectual development without adrenal insufficiency that has material basis in homozygous or compound heterozygous mutation in the GMPPA gene on chromosome 2q35.

Identifier: DOID:0112321
Synonyms: AAMR; ALACRIMA, ACHALASIA, AND INTELLECTUAL DISABILITY SYNDROME; alacrima, achalasia, and mental retardation syndrome; GMPPA-RELATED CONDITION
Parent terms: is a autosomal recessive disease; is a intellectual disability; is a syndrome; is a congenital disorder of glycosylation; is a Alacrima; is a Familial Esophageal Achalasia; is a Congenital Alacrima
Evidence codes: IEA electronic annotation

Associated genes (2):
- gmppa.L (GDP-mannose pyrophosphorylase A L homeolog): implicated via orthology, IEA based on GMPPA (Hsa)
- gmppa.S (GDP-mannose pyrophosphorylase A S homeolog): implicated via orthology, IEA based on GMPPA (Hsa)
